# acylglycerol O-acyltransferase activity

Organism: Mus musculus
Source: Gene Ontology annotations
Aspect: molecular function
Evidence codes: IDA direct assay; ISO sequence orthology

Catalysis of the transfer of an acyl group to an oxygen atom on the acylglycerol molecule.

Genes annotated directly (2):
- Pla2g15 (phospholipase A2, group XV): enables, IDA PMID:17626977
- Pnpla2 (patatin-like phospholipase domain containing 2): enables, ISO

Further genes annotated to more specific terms (23):
- Gpat3 (glycerol-3-phosphate acyltransferase 3)
- Agpat2 (1-acylglycerol-3-phosphate O-acyltransferase 2)
- Mogat1 (monoacylglycerol O-acyltransferase 1)
- Lpcat2 (lysophosphatidylcholine acyltransferase 2)
- Agpat4 (1-acylglycerol-3-phosphate O-acyltransferase 4)
- Awat1 (acyl-CoA wax alcohol acyltransferase 1)
- Lclat1 (lysocardiolipin acyltransferase 1)
- Tmem68 (transmembrane protein 68)
- Abhd5 (abhydrolase domain containing 5)
- Lpgat1 (lysophosphatidylglycerol acyltransferase 1)
- Dgat2l6 (diacylglycerol O-acyltransferase 2-like 6)
- Awat2 (acyl-CoA wax alcohol acyltransferase 2)
- Dgat2 (diacylglycerol O-acyltransferase 2)
- Pnpla3 (patatin-like phospholipase domain containing 3)
- Agpat3 (1-acylglycerol-3-phosphate O-acyltransferase 3)
- Pnpla5 (patatin-like phospholipase domain containing 5)
- Mogat2 (monoacylglycerol O-acyltransferase 2)
- Gpat2 (glycerol-3-phosphate acyltransferase 2, mitochondrial)
- Mboat2 (membrane bound O-acyltransferase domain containing 2)
- Agpat5 (1-acylglycerol-3-phosphate O-acyltransferase 5)
- Agpat1 (1-acylglycerol-3-phosphate O-acyltransferase 1)
- Lpcat1 (lysophosphatidylcholine acyltransferase 1)
- Dgat1 (diacylglycerol O-acyltransferase 1)

Identifier: GO:0016411
Parent terms: is a acyltransferase activity, transferring groups other than amino-acyl groups
Child terms with annotated genes: 1-acylglycerol-3-phosphate O-acyltransferase activity (13); 2-acylglycerol O-acyltransferase activity (7); diacylglycerol O-acyltransferase activity (8); mono-olein transacylation activity (2); diolein transacylation activity (3)
